# decreased circulating insulin level

Organism: Mus musculus
Source: Mouse Genome Informatics, Mammalian Phenotype annotations of single-gene genotypes

less than normal levels of insulin in the blood

Genes whose perturbation gives this phenotype (227):
- Lclat1 (lysocardiolipin acyltransferase 1): Lclat1<tm1Yugs>/Lclat1<tm1Yugs> PMID:20674860
- Phpt1: Phpt1<tm1.1Eys>/Phpt1<tm1.1Eys> PMID:29440278
- Klb: Klb<tm1.1Akha>/Klb<tm1.1Akha> PMID:23209629
- Actb (actin, beta): Actb<tm3.1(Sirt1)Npa>/Actb<+> PMID:17877786
- Slc5a2: Slc5a2<tm1Lex>/Slc5a2<tm1Lex> PMID:23149623
- Trim37: Trim37<Gt(RRO307)Byg>/Trim37<Gt(RRO307)Byg> PMID:27044324
- Lipe: Lipe<tm1Rze>/Lipe<tm1Rze> PMID:12865325
- Slc25a13: Slc25a13<tm1Lct>/Slc25a13<tm1Lct> PMID:17591776
- Foxa1: Foxa1<tm1Stf>/Foxa1<tm1Stf> PMID:10468578
- Rps6kb1: Rps6kb1<tm1Gtho>/Rps6kb1<tm1Gtho> PMID:11140689; Rps6kb1<tm1Gtho>/Rps6kb1<tm1Gtho> PMID:18846252
- Tcf7l2: Tcf7l2<em1Nobr>/Tcf7l2<+> PMID:21673050; Tcf7l2<em2Nobr>/Tcf7l2<+> PMID:21673050
- Rbm4: Rbm4<tm1Wtarn>/Rbm4<tm1Wtarn> PMID:23129807
- Slurp1: Slurp1<tm1Lex>/Slurp1<tm1Lex> PMID:24499735
- Pitpna (phosphatidylinositol transfer protein, alpha): Pitpna<tm1Vab>/Pitpna<tm1Vab> PMID:12788952; Pitpna<Gt(OST1152)Lex>/Pitpna<Gt(OST1152)Lex> PMID:12788952
- Cacna1b: Cacna1b<tm1Ksw>/Cacna1b<tm1Ksw> PMID:15870896
- Gsk3b: Gsk3b<tm1Jrw>/Gsk3b<+> PMID:18288891
- Tlr2: Tlr2<tm1Kir>/Tlr2<tm1Kir> PMID:20407745
- Cers6 (ceramide synthase 6): Cers6<tm1.1Arte>/Cers6<tm1.1Arte> PMID:25295788
- Mgam: Mgam<tm1Lex>/Mgam<tm1Lex> PMID:19193815
- Pfkm: Pfkm<GT(OST56064)Lex>/Pfkm<GT(OST56064)Lex> PMID:17595219
- Adcy3: Adcy3<Jll>/Adcy3<+> PMID:25329148
- Dnajb9: Dnajb9<Gt(KST256)Byg>/Dnajb9<Gt(KST256)Byg> PMID:24336520
- Sec61a1: Sec61a1<m1Gek>/Sec61a1<+> PMID:19934005; Sec61a1<m1Gek>/Sec61a1<m1Gek> PMID:19934005
- Slc2a2: Slc2a2<tm1Thor>/Slc2a2<tm1Thor> PMID:9354799
- P2ry14 (purinergic receptor P2Y, G-protein coupled, 14): P2ry14<tm1.1Shbg>/P2ry14<tm1.1Shbg> PMID:24993824
- Mark3 (MAP/microtubule affinity regulating kinase 3): Mark3<tm1Hpw>/Mark3<tm1Hpw> PMID:20733003
- Sh2b2: Sh2b2<tm1Yeb>/Sh2b2<tm1Yeb> PMID:14578283
- Cacna1d: Cacna1d<tm1Hssh>/Cacna1d<tm1Hssh> PMID:11581302
- Rasgrf1: Rasgrf1<tm1Esn>/Rasgrf1<tm1Esn> PMID:12805218
- Nfe2l1: Nfe2l1<tm1.1Mym>/Nfe2l1<+> PMID:25041126
- Slc5a1: Slc5a1<tm1.1Koep>/Slc5a1<tm1.1Koep> PMID:22124465; Slc5a1<Gt(OST315271)Lex>/Slc5a1<Gt(OST315271)Lex> PMID:23149623
- Adcyap1r1: Adcyap1r1<tm1Bbt>/Adcyap1r1<tm1Bbt> PMID:10792006
- E2f1: E2f1<tm1Njd>/E2f1<tm1Njd> PMID:15124020
- Cd38: Cd38<tm1Okam>/Cd38<tm1Okam> PMID:9890936
- Glo1: Glo1<Gt(VICTR48)1493Lex>/Glo1<Gt(VICTR48)1493Lex>
- Helz2: Helz2<tm1Tesa>/Helz2<tm1Tesa> PMID:25004093
- Ncoa3: Ncoa3<tm1Jxu>/Ncoa3<tm1Jxu> PMID:18957541
- Gnas: Gnas<tm1Kel>/Gnas<+> PMID:15273686; Gnas<tm1Lsw>/Gnas<+> PMID:11274197
- Dcaf11: Dcaf11<tm1d(KOMP)Wtsi>/Dcaf11<tm1d(KOMP)Wtsi> PMID:38767782
- Gpr142: Gpr142<tm1Lex>/Gpr142<tm1Lex> PMID:27322810
- Mark2: Mark2<tm1Hpw>/Mark2<tm1Hpw> PMID:17372192
- Mark4: Mark4<Gt(XG191)Byg>/Mark4<Gt(XG191)Byg> PMID:22992738
- G0s2: G0s2<tm1(KOMP)Vlcg>/G0s2<tm1(KOMP)Vlcg> PMID:24194501
- Akt2: Akt2<tm1Rsg>/Akt2<tm1Rsg> PMID:12843127
- Prkab1: Prkab1<tm1Eihl>/Prkab1<tm1Eihl> PMID:19892703
- Slc13a5: Slc13a5<tm1.2Helf>/Slc13a5<tm1.2Helf> PMID:21803289
- Lrig3: Lrig3<tm1.1Hhed>/Lrig3<tm1.1Hhed> PMID:27009049
- Rln3: Rln3<tm1Lex>/Rln3<tm1Lex> PMID:19416196
- Gcgr: Gcgr<tm1Jcp>/Gcgr<tm1Jcp> PMID:21853126; Gcgr<tm1Mjch>/Gcgr<tm1Mjch> PMID:28591637; Gcgr<tm1Mjch>/Gcgr<tm1Mjch> PMID:23160527; 1 more
- Elovl6: Elovl6<Gt(OST222498)Lex>/Elovl6<Gt(OST222498)Lex> PMID:17906635
- Lmna: Lmna<tm1.1Otin>/Lmna<tm1.1Otin> PMID:22030750; Lmna<tm2.1Gbon>/Lmna<tm2.1Gbon> PMID:22090424
- Cdk4: Cdk4<tm1Bbd>/Cdk4<tm1Bbd> PMID:10319860
- Tcirg1: Tcirg1<oc>/Tcirg1<oc> PMID:17046993
- Gpam (glycerol-3-phosphate acyltransferase, mitochondrial): Gpam<tm1Rcol>/Gpam<tm1Rcol> PMID:12417724
- Arrdc3: Arrdc3<Gt(CSE151)Byg>/Arrdc3<Gt(CSE151)Byg> PMID:21982743
- Chd7: Chd7<Whi>/Chd7<+> PMID:36232804
- Hif1an: Hif1an<tm1.2Rsjo>/Hif1an<tm1.2Rsjo> PMID:20399150
- Gpd2: Gpd2<tm1Tka>/Gpd2<tm1Tka> PMID:17591776
- Pde10a: Pde10a<tm1Smsh>/Pde10a<tm1Smsh> PMID:24101672
- Gt(ROSA)26Sor: Gt(ROSA)26Sor<tm1(Gphb5)Lmac>/Gt(ROSA)26Sor<+> PMID:15699348
- Crtc3: Crtc3<tm1Mmy>/Crtc3<tm1Mmy> PMID:21164481
- Adipor2: Adipor2<tm1Dgen>/Adipor2<tm1Dgen> PMID:17327425; Adipor2<tm2Dgen>/Adipor2<tm2Dgen> PMID:17068142
- Zbtb20: Zbtb20<tm1.1Wpjz>/Zbtb20<tm1.1Wpjz> PMID:19273596
- Col5a3: Col5a3<tm1Dgr>/Col5a3<tm1Dgr> PMID:21293061
- Sra1: Sra1<tm1a(EUCOMM)Hmgu>/Sra1<tm1a(EUCOMM)Hmgu> PMID:24675075
- Rab15 (RAB15, member RAS oncogene family): Rab15<tm1a(KOMP)Wtsi>/Rab15<tm1a(KOMP)Wtsi>
- Insl5: Insl5<tm1Imad>/Insl5<tm1Imad> PMID:22822165
- Pnpla7: Pnpla7<tm1.2Murm>/Pnpla7<tm1.2Murm> PMID:36719796
- Hnf1a: Hnf1a<tm1.1Ylee>/Hnf1a<tm1.1Ylee> PMID:9566924; Hnf1a<tm1.1Ylee>/Hnf1a<tm2Ylee> PMID:12529398
- Hmgn3 (high mobility group nucleosomal binding domain 3): Hmgn3<tm1.2Mbus>/Hmgn3<tm1.2Mbus> PMID:19651901
- Gpr82: Gpr82<tm1Shbg>/Gpr82<tm1Shbg> PMID:22216272; Gpr82<tm1Shbg>/Y PMID:22216272
- Trh (thyrotropin releasing hormone): Trh<tm1Mmt>/Trh<tm1Mmt> PMID:9380725
- Cxcl14: Cxcl14<tm1Tha>/Cxcl14<tm1Tha> PMID:17724031
- Wfs1: Wfs1<tm1Yoka>/Wfs1<tm1Yoka> PMID:15056606; Wfs1<tm1Koks>/Wfs1<tm1Koks> PMID:21031341
- Pnpla2: Pnpla2<tm1Rze>/Pnpla2<tm1Rze> PMID:16675698
- Ccdc80: Ccdc80<tm1Ftrm>/Ccdc80<tm1Ftrm> PMID:22753645
- Tgfb1: Tgfb1<tm1(Tgfb3)Kul>/Tgfb1<tm1(Tgfb3)Kul> PMID:24056369
- Bag3: Bag3<tm1.1Jhl>/Bag3<tm1.1Jhl> PMID:18840758
- Mgll: Mgll<tm1.1Rzim>/Mgll<tm1.1Rzim> PMID:21454566
- Gpr68: Gpr68<tm1Aha>/Gpr68<tm1Aha> PMID:22733973; Gpr68<tm1.1Aha>/Gpr68<tm1.1Aha> PMID:22733973
- Nos3: Nos3<tm1Plh>/Nos3<tm1Plh> PMID:18206129; Nos3<tm2.1Plh>/Nos3<tm2.1Plh> PMID:23291238
- Sphkap: Sphkap<tm1.1Nina>/Sphkap<tm1.1Nina> PMID:28396589
- Fabp1: Fabp1<tm1Ddsn>/Fabp1<tm1Ddsn> PMID:14534295
- Ptpn11: Ptpn11<tm1.1Ics>/Ptpn11<+> PMID:25288766
- Mafa: Mafa<tm1Staka>/Mafa<tm1Staka> PMID:15923615; Mafa<tm1Staka>/Mafa<+> PMID:15923615
- Gck: Gck<tm1Tka>/Gck<tm1Tka> PMID:8530440; Gck<Rgsc272>/Gck<+> PMID:15102714; Gck<Rgsc392>/Gck<+> PMID:15102714; 8 more
- Or12d17: Or12d17<em1Cya>/Or12d17<em1Cya> PMID:35108512
- Rapgef3: Rapgef3<tm1Skc>/Rapgef3<tm1Skc> PMID:23825225; Rapgef3<tm1.1Chen>/Rapgef3<tm1.1Chen> PMID:23263987
- Mpc2 (mitochondrial pyruvate carrier 2): Mpc2<em2Finc>/Mpc2<em2Finc> PMID:24910426
- Pnlip: Pnlip<tm1Dyh>/Pnlip<tm1Dyh> PMID:17604277
- Inppl1: Phox2a/Inppl1<tm1Ssch>/Phox2a/Inppl1<tm1Ssch> PMID:11343120
- Sertad2: Sertad2<Gt(OST98734)Lex>/Sertad2<Gt(OST98734)Lex> PMID:23291629
- Pcsk1: Pcsk1<tm1Dfs>/Pcsk1<tm1Dfs> PMID:12145326; Pcsk1<tm1Dfs>/Pcsk1<+> PMID:12145326
- Igf2bp2: Igf2bp2<tm1Mini>/Igf2bp2<tm1Mini> PMID:25863250
- Rps6: Rps6<tm1Om>/Rps6<tm1Om> PMID:16166381
- Mstn: Mstn<lean>/Mstn<lean> PMID:19208906
- Glp1r: Glp1r<tm1Ddr>/Glp1r<tm1Ddr> PMID:23434938
- Ip6k1 (inositol hexaphosphate kinase 1): Ip6k1<Gt(OST137568)Lex>/Ip6k1<Gt(OST137568)Lex>; Ip6k1<tm1.1Snyd>/Ip6k1<tm1.1Snyd> PMID:18268345
- Prkar2b: Prkar2b<tm1Gsm>/Prkar2b<tm1Gsm> PMID:11679434; Prkar2b<tm3Gsm>/Prkar2b<tm3Gsm> PMID:23569242
- Kl: Kl<kl>/Kl<kl> PMID:11016890; Kl<kl>/Kl<kl> PMID:11095966; Kl<kl>/Kl<+> PMID:11016890
- Sirt1: Sirt1<tm2.1Mcby>/Sirt1<tm2.1Mcby> PMID:22006156
- Ccl2: Ccl2<tm1Rol>/Ccl2<tm1Rol> PMID:16691291
- Onecut1: Onecut1<tm1Flem>/Onecut1<tm1Flem> PMID:10825208
- Oma1: Oma1<tm1Otin>/Oma1<tm1Otin> PMID:22433842
- Hmga1: Hmga1<tm1Brun>/Hmga1<tm1Brun> PMID:15924147; Hmga1<tm1Brun>/Hmga1<+> PMID:15924147
- Gatm: Gatm<tm1.1Isb>/Gatm<tm1.1Isb> PMID:23026748
- Ucn3: Ucn3<tm1Pbl>/Ucn3<tm1Pbl> PMID:17360501
- Adig: Adig<tm1.1(KOMP)Vlcg>/Adig<tm1.1(KOMP)Vlcg> PMID:33691105
- Prkag2: Prkag2<tm1.1Geno>/Prkag2<tm1.1Geno> PMID:27133129
- Tlr4 (toll-like receptor 4): Tlr4<Lps-d>/Tlr4<Lps-d> PMID:17519423
- Csf2: Csf2<tm1Mlg>/Csf2<tm1Mlg> PMID:18765677
- Eif2s1: Eif2s1<tm1Rjk>/Eif2s1<tm1Rjk> PMID:11430820
- Sri: Sri<tm1.1Hhv>/Sri<tm1.1Hhv> PMID:26822088
- Xaf1: Xaf1<em1Gaod>/Xaf1<em1Gaod> PMID:37384528
- Ptpn1: Ptpn1<tm1Bpk>/Ptpn1<tm1Bpk> PMID:10066179; Ptpn1<tm1Bbk>/Ptpn1<tm1Bbk> PMID:10891488; Ptpn1<tm1Bbk>/Ptpn1<+> PMID:10891488
- Slc30a8: Slc30a8<tm1Lex>/Slc30a8<tm1Lex> PMID:19450229
- Abhd11: Abhd11<tm1Esco>/Abhd11<tm1Esco> PMID:32579589
- C3: C3<tm1Hrc>/C3<tm1Hrc> PMID:10698180; C3<tm1Hrc>/C3<tm1Hrc> PMID:14615480
- Kcnh6: Kcnh6<em1Jkya>/Kcnh6<em1Jkya> PMID:30590050; Kcnh6<em2Jkya>/Kcnh6<em2Jkya> PMID:30590050
- Jmjd8: Jmjd8<em1Kaso>/Jmjd8<em1Kaso> PMID:34957483
- Slc6a19 (solute carrier family 6 (neurotransmitter transporter), member 19): Slc6a19<tm1Dgen>/Slc6a19<tm1Dgen> PMID:21636576
- Ppargc1a: Ppargc1a<tm1Brsp>/Ppargc1a<tm1Brsp> PMID:15454086; Ppargc1a<tm1Aztc>/Ppargc1a<tm1Aztc>
- Fto: Fto<I367F>/Fto<I367F> PMID:19680540
- Insm2 (insulinoma-associated 2): Insm2<em1Tcai>/Insm2<em1Tcai> PMID:30359270
- Sstr5: Sstr5<tm1Hawi>/Sstr5<tm1Hawi> PMID:12511609
- Pla2g1b: Pla2g1b<tm1Dyh>/Pla2g1b<tm1Dyh> PMID:12376327
- Mgat4a: Mgat4a<tm1.1Jxm>/Mgat4a<tm1.1Jxm> PMID:16377570
- Cebpb: Cebpb<tm1Vpo>/Cebpb<tm1Vpo> PMID:10747954
- Hnf1b: Hnf1b<tm2Ics>/Hnf1b<+> PMID:33527355
- Tgm2: Tgm2<tm1Gml>/Tgm2<tm1Gml> PMID:12205028
- Gys2: Gys2<tm1.1Arte>/Gys2<tm1.1Arte> PMID:23990365
- Slc17a9: Slc17a9<tm1Nomu>/Slc17a9<tm1Nomu> PMID:25331291
- Gipr: Gipr<tm1Yse>/Gipr<tm1Yse> PMID:10611300; Gipr<tm1Thor>/Gipr<tm1Thor> PMID:14966573
- Lrp5: Lrp5<tm1Jsak>/Lrp5<tm1Jsak> PMID:12509515; Lrp5<tm1Jsak>/Lrp5<+> PMID:12509515
- Manf: Manf<tm1a(KOMP)Wtsi>/Manf<tm1a(KOMP)Wtsi> PMID:24726366
- Sik3: Sik3<tm1Htake>/Sik3<tm1Htake> PMID:22662228
- Ffar2: Ffar2<tm1Fmgb>/Ffar2<tm1Fmgb> PMID:22190648
- Gprc6a: Gprc6a<tm1Ldq>/Gprc6a<tm1Ldq> PMID:19050760
- Rims2: Rims2<tm1Sse>/Rims2<tm1Sse> PMID:20674857
- Cbl: Cbl<tm1Ddlb>/Cbl<tm1Ddlb> PMID:15520865; Cbl<tm1Ddlb>/Cbl<tm2Wlan> PMID:17130487
- Sgpp2: Sgpp2<tm1Rlp>/Sgpp2<tm1Rlp> PMID:27059959
- Sidt2: Sidt2<tm1.1Hzha>/Sidt2<tm1.1Hzha> PMID:23776622
- Htr2c: Htr2c<tm1Knk>/Y PMID:19036977
- Cyp11b1: Cyp11b1<tm1Chjk>/Cyp11b1<tm1Chjk> PMID:19029289
- Slc19a2: Slc19a2<tm1Gelb>/Slc19a2<tm1Gelb> PMID:12393806
- Spp1: Spp1<tm1Blh>/Spp1<tm1Blh> PMID:17823662
- Or4m1: Or4m1<em1Tshu>/Or4m1<em1Tshu> PMID:31230984
- Gip (gastric inhibitory polypeptide): Gip<tm1Nina>/Gip<tm1Nina> PMID:31977316
- Foxo6: Foxo6<tm1(KOMP)Vlcg>/Foxo6<tm1(KOMP)Vlcg> PMID:25944898
- Vgf: Vgf<tm1Srjs>/Vgf<tm1Srjs> PMID:10433265
- Hrh1: Hrh1<tm1Wtn>/Hrh1<tm1Wtn> PMID:15331534
- Ghr: Ghr<tm1Jjk>/Ghr<tm1Jjk> PMID:10974652; Ghr<tm1Jjk>/Ghr<tm1Jjk> PMID:11395925; Ghr<tm1Jjk>/Ghr<tm1Jjk> PMID:15138153
- Ffar1: Ffar1<tm1Heed>/Ffar1<tm1Heed> PMID:16054069
- Gckr: Gckr<tm1Jfg>/Gckr<tm1Jfg> PMID:10713097
- Steap4: Steap4<tm1Dgen>/Steap4<tm1Dgen> PMID:17482547
- Kcna3: Kcna3<tm1Gvd>/Kcna3<tm1Gvd> PMID:14981264
- Slc9b2: Slc9b2<tm1.1Dgfu>/Slc9b2<tm1.1Dgfu> PMID:23720317
- Inpp5k (inositol polyphosphate 5-phosphatase K): Inpp5k<tm1Brd>/Inpp5k<+> PMID:18573875
- Abhd6: Abhd6<tm1a(EUCOMM)Hmgu>/Abhd6<tm1a(EUCOMM)Hmgu> PMID:26997277
- Gcg (glucagon): Gcg<tm1Yhys>/Gcg<tm1Yhys> PMID:19819987
- Npy6r: Npy6r<tm1Hhzg>/Npy6r<tm1Hhzg> PMID:24411939
- Eif2ak3: Eif2ak3<tm1Dron>/Eif2ak3<tm1Dron> PMID:11430819; Eif2ak3<tm1Drc>/Eif2ak3<tm1Drc> PMID:11997520
- Dok1: Dok1<tm1Yyam>/Dok1<tm1Yyam> PMID:18204460
- Creb3: Creb3<Gt1Mbac>/Creb3<+> PMID:35637262
- Mapk8: Mapk8<tm1Wag>/Mapk8<tm1Wag> PMID:12447443
- Pik3r1: Pik3r1<tm1Dfr>/Pik3r1<tm1Dfr> PMID:11062485; Pik3r1<tm1Tka>/Pik3r1<tm1Tka> PMID:9988280; Pik3r1<tm1Khn>/Pik3r1<tm1Khn> PMID:14673165
- Slc38a3: Slc38a3<m1Ingm>/Slc38a3<m1Ingm> PMID:26490457
- Tnf: Tnf<tm1Gkl>/Tnf<tm1Gkl> PMID:9287059
- Ercc1: Ercc1<tm1Jhjh>/Ercc1<tm1Jhjh> PMID:17183314
- Bmal1: Bmal1<tm1.2Shbi>/Bmal1<tm1.2Shbi> PMID:21966465
- Mogat2 (monoacylglycerol O-acyltransferase 2): Mogat2<tm1Far>/Mogat2<tm1Far> PMID:19287392
- Col1a1: Col1a1<tm1(tetO-Lin28a)Gqda>/Col1a1<+> PMID:20512147
- Prkaa2: Prkaa2<tm1.1Vio>/Prkaa2<tm1.1Vio> PMID:12511592; Prkaa2<tm1.1Vio>/Prkaa2<tm1.1Vio> PMID:14573616
- Chrm3 (cholinergic receptor, muscarinic 3, cardiac): Chrm3<tm1Jwe>/Chrm3<tm1Jwe> PMID:11242080; Chrm3<tm1Jwe>/Chrm3<+> PMID:15220195
- Samd4: Samd4<m1Btlr>/Samd4<m1Btlr> PMID:24799716
- Gpr39: Gpr39<tm1Dgen>/Gpr39<tm1Dgen> PMID:19213841
- Npy2r: Npy2r<tm1.1Hhz>/Npy2r<tm1.1Hhz> PMID:12072562
- Tnni3k: Tnni3k<B>/Tnni3k<B> PMID:37628941
- Ildr2: Ildr2<W87*>/Ildr2<W87*> PMID:18654634
- Mbd5: Mbd5<tm1.2Gxu>/Mbd5<tm1.2Gxu> PMID:23077600
- Apoa2: Apoa2<tm1Bres>/Apoa2<tm1Bres> PMID:8962133
- Phox2a (paired-like homeobox 2a): Phox2a/Inppl1<tm1Ssch>/Phox2a/Inppl1<tm1Ssch> PMID:11343120
- Draxin: Draxin<tm1Lex>/Draxin<tm1Lex>
- Cdkal1: Cdkal1<Gt(6062)Tgen>/Cdkal1<Gt(6062)Tgen> PMID:23173044
- Ins2: Ins2<Akita>/Ins2<+> PMID:9133560; Ins2<Akita>/Ins2<+> PMID:35108512; Ins2<C95S>/Ins2<+> PMID:17303807; 2 more
- Tmem263: Tmem263<em1Gww>/Tmem263<em1Gww> PMID:38241182
- Kcnj11: Kcnj11<tm1Sse>/Kcnj11<tm1Sse> PMID:9724715
- Sirt6: Sirt6<tm2.1Cxd>/Sirt6<tm2.1Cxd> PMID:20847051; Sirt6<tm2.2Cxd>/Sirt6<tm2.2Cxd> PMID:20847051; Sirt6<tm1Fwa>/Sirt6<tm1Fwa> PMID:28448551
- Bcat2: Bcat2<tm1.2Clyn>/Bcat2<tm1.2Clyn> PMID:17767905
- Cyb5r4: Cyb5r4<tm1Hfb>/Cyb5r4<tm1Hfb> PMID:15247412
- Crbn: Crbn<tm1Csp>/Crbn<tm1Csp> PMID:23349485
- Scd1: Scd1<tm1Ntam>/Scd1<tm1Ntam> PMID:12177411
- Pdx1: Pdx1<tm3Cvw>/Pdx1<+> PMID:16418487; Pdx1<tm1.1Stof>/Pdx1<tm1.1Stof> PMID:19487809; Pdx1<tm1.1Stof>/Pdx1<+> PMID:19487809
- Pask: Pask<tm1Weng>/Pask<tm1Weng> PMID:17878307
- Lepr: Lepr<db>/Lepr<db> PMID:17268472; Lepr<db>/Lepr<db> PMID:15309293; Lepr<tm2Mgmj>/Lepr<tm2Mgmj> PMID:17415414; 3 more
- Ahsg: Ahsg<tm1Mbl>/Ahsg<tm1Mbl> PMID:12145157
- Tbc1d4: Tbc1d4<tm1Lex>/Tbc1d4<tm1Lex> PMID:23011063; Tbc1d4<tm1.2Arte>/Tbc1d4<tm1.2Arte> PMID:23078342
- Akap5: Akap5<tm1Mdaq>/Akap5<tm1Mdaq> PMID:22940692; Akap5<tm1Gsm>/Akap5<tm1Gsm> PMID:22940692; Akap5<tm1.1Jsco>/Akap5<tm1.1Jsco> PMID:22940692
- Ncor2: Ncor2<Gt(RRM275)Byg>/Ncor2<+> PMID:20371609
- Glis3: Glis3<tm1.2Chan>/Glis3<tm1.2Chan> PMID:21786021; Glis3<tm1.2Chan>/Glis3<+> PMID:21786021
- Sdc3 (syndecan 3): Sdc3<tm1Rau>/Sdc3<tm1Rau> PMID:15520868
- Fabp4: Fabp4<tm1Brsp>/Fabp4<tm1Brsp> PMID:10512363
- Fgf23: Fgf23<tm1Blan>/Fgf23<tm1Blan> PMID:17123805
- Scg3: Scg3<Gt(VICTR20)13Lex>/Scg3<Gt(VICTR20)13Lex> PMID:29281094
- Bad: Bad<tm1Meg>/Bad<tm1Meg> PMID:18223655
- Ank2: Ank2<tm3.1Bnt>/Ank2<tm3.1Bnt> PMID:26168218
- C1qtnf5: C1qtnf5<tm1(KOMP)Vlcg>/C1qtnf5<tm1(KOMP)Vlcg> PMID:27143553
- Pcsk2: Pcsk2<tm1Dfs>/Pcsk2<tm1Dfs> PMID:9192619
- Pparg: Pparg<tm1Tka>/Pparg<+> PMID:10549291
- Il10: Il10<tm1Cgn>/Il10<tm1Cgn> PMID:16709607
- Sgms1 (sphingomyelin synthase 1): Sgms1<tm1Kenw>/Sgms1<tm1Kenw> PMID:21115496
- Serp1: Serp1<tm1Hori>/Serp1<tm1Hori> PMID:16705175
- Cnr1: Cnr1<tm1Ojm>/Cnr1<tm1Ojm> PMID:14770190
- Reep1: Reep1<Gt(OST398247)Tigm>/Reep1<Gt(OST398247)Tigm> PMID:27638887
- Azin2 (antizyme inhibitor 2): Azin2<Gt(IST12418H6)Tigm>/Azin2<Gt(IST12418H6)Tigm> PMID:23874910
- Crtc2 (CREB regulated transcription coactivator 2): Crtc2<tm1Mmy>/Crtc2<tm1Mmy> PMID:20133702
- Nr1h4: Nr1h4<tm1.1Mbj>/Nr1h4<tm1.1Mbj> PMID:23700488
- Clic5: Clic5<jbg>/Clic5<jbg> PMID:20357015
- Itprid2: Itprid2<tm1Sawa>/Itprid2<tm1Sawa> PMID:19156225
- Pik3r2: Pik3r2<tm1Lca>/Pik3r2<tm1Lca> PMID:11752399
- Sox4: Sox4<Igt4>/Sox4<+> PMID:18477811; Sox4<M91Ark>/Sox4<+> PMID:18477811
- Nr2c2: Nr2c2<tm1Amj>/Nr2c2<tm1Amj> PMID:20864514
- Pdia6: Pdia6<em1Btlr>/Pdia6<m1Btlr> PMID:31985756
- Pttg1: Pttg1<tm1Sme>/Pttg1<tm1Sme> PMID:12626748
- Gpr27: Gpr27<tm1Tac>/Gpr27<tm1Tac> PMID:32221326
- Mchr1: Mchr1<tm1Yush>/Mchr1<tm1Yush> PMID:12072376
- Gpr119: Gpr119<tm1Tjkw>/Gpr119<tm1Tjkw> PMID:19282326

Identifier: MP:0002727
Synonyms: hypoinsulinaemia; hypoinsulinemia; reduced circulating insulin level
Parent terms: is a abnormal circulating insulin level; is a decreased circulating hormone level
